Organism: Mus musculus
Source: Gene Ontology annotations
Aspect: molecular function
Evidence codes: IDA direct assay; ISO sequence orthology

Genes annotated directly (3):
- Kcnk2: enables, IDA PMID:23021213; IDA PMID:24496152; ISO
- Kcnk1: enables, IDA PMID:24496152
- Best1 (bestrophin 1): enables, IDA (has input gamma-aminobutyric acid zwitterion; has output gamma-aminobutyric acid zwitterion) PMID:20929730; IDA (has input L-glutamate(1-); has output L-glutamate(1-)) PMID:23021213

Genes annotated directly: enables, ISO (4):
- Atp5mc1 (ATP synthase membrane subunit c locus 1)
- Atp5mc3 (ATP synthase membrane subunit c locus 3)
- Slc1a5 (solute carrier family 1 (neutral amino acid transporter), member 5)
- Atp5mc2 (ATP synthase membrane subunit c locus 2)

Further genes annotated to more specific terms (180):
Abcc9, Ano1, Ano10, Ano2, Ano4, Ano5, Ano6, Ano7, Ano8, Ano9, Anxa6, Aqp1, Aqp6, Asic1, Asic2, Asic3, Asic4, Asic5, Best2, Best3, Bnip1, Calhm1, Catsper1, Catsper2, Catsper4,
Ccdc51, Cftr, Chrm5, Chrna1, Chrna10, Chrna2, Chrna3, Chrna4, Chrna5, Chrna6, Chrna7, Chrna9, Chrnb1, Chrnb2, Chrnb3, Chrnb4, Chrnd, Chrne, Chrng, Clca1, Clca2, Clca3a1, Clca3a2, Clca3b, Clca4a,
Clca4b, Cnga1, Cnga2, Cnga3, Cnga4, Cngb1, Cngb3, Gabra1, Gabra2, Gabra3, Gabra4, Gabra5, Gabra6, Gabrb1, Gabrb2, Gabrb3, Gabrd, Gabre, Gabrg1, Gabrg2, Gabrg3, Gabrp, Gabrq, Gabrr1, Gabrr2,
Gabrr3, Glra1, Glra2, Glra3, Glra4, Glrb, Gria1, Gria2, Gria3, Gria4, Grid1, Grid2, Grik1, Grik2, Grik3, Grik4, Grik5, Grin1, Grin2a, Grin2b, Grin2c, Grin2d, Grin3a, Grin3b, Hcn1,
Hcn2, Hcn4, Htr3a, Htr3b, Itpr1, Itpr2, Itpr3, Kcne2, Kcnh2, Kcnh3, Kcnh4, Kcnh6, Kcnh7, Kcnj1, Kcnj10, Kcnj11, Kcnj12, Kcnj13, Kcnj14, Kcnj15, Kcnj16, Kcnj2, Kcnj3, Kcnj4, Kcnj5,
Kcnj6, Kcnj8, Kcnj9, Kcnk18, Kcnma1, Kcnmb1, Kcnmb2, Kcnmb3, Kcnmb4, Kcnn1, Kcnn2, Kcnn3, Kcnn4, Kcnt1, Kcnt2, Mcoln1, Mcoln2, Mcoln3, Nmur2, P2rx1, P2rx2, P2rx3, P2rx4, P2rx5, P2rx6,
P2rx7, Pacc1, Pex5l, Pkd1l3, Pkd2, Pkd2l1, Ryr1, Ryr2, Ryr3, Scnn1a, Scnn1b, Scnn1g, Slc17a7, Slc1a7, Tmem38a, Tmem63a, Tmem63b, Tmem63c, Tpcn1, Tpcn2, Trpa1, Trpc3, Trpm2, Trpm4, Trpm5,
Trpm8, Trpv1, Ttyh1, Ttyh2, Ttyh3

GO term: ligand-gated channel activity
Enables the transmembrane transfer of a solute by a channel that opens when a specific ligand has been bound by the channel complex or one of its constituent parts.
Identifier: GO:0022834
Parent terms: is a gated channel activity
Child terms with annotated genes: ligand-gated monoatomic ion channel activity (182); transmitter-gated channel activity (60); monoatomic ion-gated channel activity (31); ATP-gated ion channel activity (9); intracellularly calcium-gated channel activity (22)
